Dasyuroides byrnei: curated Gene Ontology annotations
Source: UniProt-GOA
Evidence codes: ISS sequence or structural similarity

mitochondrial inner membrane (cellular component, GO:0005743)
- MT-CYB (Cytochrome b): located in, ISS
